axonal fasciculation (GO:0007413)
Drosophila melanogaster, FlyEnrichr library GO Biological Process GeneRIF

Set type: genes linked to the term through PubMed papers that mention both

Genes (16):
PlexA, Lim3, Mmp1, vvl, Ppt1, tup, PlexB, Sdc, robo1, mmy, sli, dlp, Rho1, Mmp2, gt, retn
